Organism: Dictyostelium discoideum
Source: Gene Ontology annotations
Aspect: biological process
Evidence codes: IBA biological aspect of ancestor

Genes annotated directly (1):
- cdc25 (rhodanese-like domain-containing protein): involved in, IBA

GO term: positive regulation of G2/M transition of mitotic cell cycle
Any signaling pathway that activates or increases the activity of a cell cycle cyclin-dependent protein kinase to modulate the switch from G2 phase to M phase of the mitotic cell cycle.
Identifier: GO:0010971
Synonyms: positive regulation of mitotic entry
Parent terms: is a regulation of G2/M transition of mitotic cell cycle; is a positive regulation of mitotic cell cycle phase transition; is a positive regulation of cell cycle G2/M phase transition
Regulates: positively regulates G2/M transition of mitotic cell cycle
